Organism: Homo sapiens
Source: Enrichr library PhenGenI Association 2021
Set type: genes mapped to variants associated with a trait
Resource: https://www.ncbi.nlm.nih.gov/gap/phegeni

Genes (33):
ADCY5 GLIS3 AGMO FAT3 CYB5B CREBL2 C3orf85 PROX1-AS1 LOC101927736 CDH13 MIR1538 RPL19P17 RPS24P7 GCK GTF3AP5 FADS1 RAB11FIP2 YKT6 G6PC2 SRSF1P1 SLC2A2 SLC39A8 PCNX2 ADRA2A EMX2
MTNR1B MAGI1 RPS29P10 PLXNA4 BTBD7P2 MORC1 NFKB1 KLHL1

Gene list: Insulin-Secreting Cells
